Organism: Homo sapiens
Source: Harmonizome dataset HMDB Metabolites of Enzymes
Set type: metabolite
Association: protein-metabolite associations by manual literature curation
Measurement: association by literature curation

Genes (34):
- APOA1 (apolipoprotein A1)
- APOA4 (apolipoprotein A4)
- APOA5 (apolipoprotein A5)
- APOB (apolipoprotein B)
- APOC3 (apolipoprotein C3)
- APOE (apolipoprotein E)
- CD36 (CD36 molecule (CD36 blood group))
- CEL (carboxyl ester lipase)
- CES1 (carboxylesterase 1)
- CETP (cholesteryl ester transfer protein)
- CPT1A (carnitine palmitoyltransferase 1A)
- CPT1B (carnitine palmitoyltransferase 1B)
- CPT2 (carnitine palmitoyltransferase 2)
- DGAT1 (diacylglycerol O-acyltransferase 1)
- DGAT2 (diacylglycerol O-acyltransferase 2)
- LIPA (lipase A, lysosomal acid type)
- LIPC (lipase C, hepatic type)
- LIPE (lipase E, hormone sensitive type)
- LIPF (lipase F, gastric type)
- LIPG (lipase G, endothelial type)
- LPL (lipoprotein lipase)
- MGLL (monoglyceride lipase)
- MOGAT1 (monoacylglycerol O-acyltransferase 1)
- MOGAT2 (monoacylglycerol O-acyltransferase 2)
- MOGAT3 (monoacylglycerol O-acyltransferase 3)
- MTTP (microsomal triglyceride transfer protein)
- P4HB (prolyl 4-hydroxylase subunit beta)
- PLB1 (phospholipase B1)
- PNLIP (pancreatic lipase)
- PNLIPRP1 (pancreatic lipase related protein 1)
- PNLIPRP2 (pancreatic lipase related protein 2 (gene/pseudogene))
- PNPLA3 (patatin like domain 3, 1-acylglycerol-3-phosphate O-acyltransferase)
- PNPLA4 (patatin like domain 4, phospholipase and triacylglycerol lipase)
- SLC27A1 (solute carrier family 27 member 1)

Gene list: TG(18:2(9Z,12Z)/20:4(8Z,11Z,14Z,17Z)/20:2n6)
Link: http://www.hmdb.ca/metabolites/HMDB52773
